Organism: Homo sapiens
Source: Enrichr library miRTarBase 2017
Set type: experimentally supported targets of a microRNA
Resource: http://mirtarbase.mbc.nctu.edu.tw/

Genes (9):
BTG2 CEBPD DPF3 KDSR LINC00598 SKI SLC27A1 WNT4 ZNF91

Set: hsa-miR-6872-5p
